Organism: Rattus norvegicus
Source: Gene Ontology annotations
Aspect: biological process
Evidence codes: ISO sequence orthology

Genes annotated directly (3):
- Enpp1 (ectonucleotide pyrophosphatase/phosphodiesterase 1): involved in, ISO
- Vps54 (VPS54 subunit of GARP complex): involved in, ISO
- Atrx (ATRX, chromatin remodeler): acts upstream of or within, ISO

GO term: post-embryonic forelimb morphogenesis
The process, occurring after embryonic development, by which the anatomical structures of the forelimb are generated and organized. The forelimbs are the front limbs of an organism.
Identifier: GO:0035128
Parent terms: is a post-embryonic limb morphogenesis; is a forelimb morphogenesis
